M16.36 Gene transcription
Homo sapiens, BloodGen3 blood transcription modules

Module aggregate: A5
Method: co-expression across 16 blood transcriptome conditions

Genes (54):
- ADH5 (alcohol dehydrogenase 5 (class III), chi polypeptide)
- AK5 (adenylate kinase 5)
- ALDH6A1 (aldehyde dehydrogenase 6 family member A1)
- ARSK (arylsulfatase family member K)
- B3GNT6 (UDP-GlcNAc:betaGal beta-1,3-N-acetylglucosaminyltransferase 6)
- BCKDHB (branched chain keto acid dehydrogenase E1 subunit beta)
- C2orf15 (chromosome 2 open reading frame 15)
- CAMSAP2 (calmodulin regulated spectrin associated protein family member 2)
- CD302 (CD302 molecule)
- CHEK2 (checkpoint kinase 2)
- CNN3 (calponin 3)
- DNAJC10 (DnaJ heat shock protein family (Hsp40) member C10)
- DPYSL4 (dihydropyrimidinase like 4)
- DYNC2LI1 (dynein cytoplasmic 2 light intermediate chain 1)
- EBAG9 (estrogen receptor binding site associated antigen 9)
- ELAPOR2 (endosome-lysosome associated apoptosis and autophagy regulator family member 2)
- ELL3 (elongation factor for RNA polymerase II 3)
- FBLN7 (fibulin 7)
- FKBP3 (FKBP prolyl isomerase 3)
- GLT8D1 (glycosyltransferase 8 domain containing 1)
- HSF5 (heat shock transcription factor 5)
- KANK1 (KN motif and ankyrin repeat domains 1)
- LIMS2 (LIM zinc finger domain containing 2)
- LIN7B (lin-7 cell polarity scaffold B)
- LOC730273
- LRRC56 (leucine rich repeat containing 56)
- HS.449276
- HS.511717
- MMP28 (matrix metallopeptidase 28)
- MZT1 (mitotic spindle organizing protein 1)
- NOG (noggin)
- NRCAM (neuronal cell adhesion molecule)
- OGG1 (8-oxoguanine DNA glycosylase)
- OPA3 (outer mitochondrial membrane lipid metabolism regulator OPA3)
- PPHLN1 (periphilin 1)
- PRKDC (protein kinase, DNA-activated, catalytic subunit)
- PTPRK (protein tyrosine phosphatase receptor type K)
- RAB30 (RAB30, member RAS oncogene family)
- RMND1 (required for meiotic nuclear division 1 homolog)
- RRP7BP (ribosomal RNA processing 7 homolog B, pseudogene)
- RTN4 (reticulon 4)
- SNORD32A (small nucleolar RNA, C/D box 32A)
- SNORD36C (small nucleolar RNA, C/D box 36C)
- SNX25 (sorting nexin 25)
- SSPN (sarcospan)
- TAF4B (TATA-box binding protein associated factor 4b)
- TMEM107 (transmembrane protein 107)
- UBA6-DT (UBA6 divergent transcript)
- XRN2 (5'-3' exoribonuclease 2)
- ZFP14 (ZFP14 zinc finger protein)
- ZNF184 (zinc finger protein 184)
- ZNF485 (zinc finger protein 485)
- ZNF551 (zinc finger protein 551)
- ZNF566 (zinc finger protein 566)
